microRNA: rno-miR-222
Species: Rattus norvegicus
Database: miRecords validated targets

Validated targets (1):
- Cdkn1b (cyclin-dependent kinase inhibitor 1B): PMID 19150885
